Flupentixole
Homo sapiens, Probes & Drugs

Targets (16):
- CHRM1 (cholinergic receptor muscarinic 1): biochemical pActivity 5.68
- CYP1A2 (cytochrome P450 family 1 subfamily A member 2): biochemical pActivity 5.2
- CYP2C19 (cytochrome P450 family 2 subfamily C member 19): biochemical pActivity 5.6
- CYP2D6 (cytochrome P450 family 2 subfamily D member 6 (gene/pseudogene)): biochemical pActivity 4.85
- CYP3A4 (cytochrome P450 family 3 subfamily A member 4): biochemical pActivity 5.0
- DRD1 (dopamine receptor D1): biochemical pActivity 7.58
- DRD2 (dopamine receptor D2): antagonist; biochemical pActivity 6.92
- DRD3 (dopamine receptor D3): antagonist; biochemical pActivity 6.52
- MAPK1 (mitogen-activated protein kinase 1): biochemical pActivity 7.9
- NFKB1 (nuclear factor kappa B subunit 1): biochemical pActivity 7.65
- OPRK1 (opioid receptor kappa 1): biochemical pActivity 7.77
- OPRM1 (opioid receptor mu 1): biochemical pActivity 7.05
- SIGMAR1 (sigma receptor chaperone 1): biochemical pActivity 7.83
- THPO (thrombopoietin): biochemical pActivity 4.8
- TP53 (tumor protein p53): biochemical pActivity 4.8
- TSHR (thyroid stimulating hormone receptor): biochemical pActivity 4.7
